LRS4
Saccharomyces cerevisiae, YeastEnrichr library PPI Hubs BioGRID 2018

Set type: interaction partners of the named gene

Genes (68):
- AQY1 (Aqy1p)
- ASM4 (FG-nucleoporin ASM4)
- ATG1 (serine/threonine protein kinase ATG1)
- BRN1 (condensin subunit BRN1)
- CDC14 (phosphoprotein phosphatase CDC14)
- CDC28 (cyclin-dependent serine/threonine-protein kinase CDC28)
- CDC34 (SCF E2 ubiquitin-protein ligase catalytic subunit CDC34)
- CDC5 (polo kinase CDC5)
- CDC7 (serine/threonine protein kinase CDC7)
- CEX1 (COPI-interacting protein CEX1)
- CHK1 (serine/threonine protein kinase CHK1)
- CSE1 (importin-alpha export receptor)
- CSM1 (Csm1p)
- CSM4 (Csm4p)
- DDE1 (Dde1p)
- DHH1 (DExD/H-box ATP-dependent RNA helicase DHH1)
- DSN1 (MIND complex subunit DSN1)
- EFHC2
- FUS3 (mitogen-activated serine/threonine-protein kinase FUS3)
- HHF1 (histone H4)
- HOM2 (aspartate-semialdehyde dehydrogenase)
- HRR25 (serine/threonine protein kinase HRR25)
- HTA2 (histone H2A)
- HTB1 (histone H2B)
- HTB2 (histone H2B)
- ISW1 (chromatin-remodeling ATPase ISW1)
- KAP104 (Kap104p)
- KAP95 (karyopherin beta)
- KAR2 (Hsp70 family ATPase KAR2)
- KRE2 (alpha-1,2-mannosyltransferase KRE2)
- LSM12 (Lsm12p)
- MAM1 (Mam1p)
- MCM1 (transcription factor MCM1)
- MUM2 (Mum2p)
- MYO1 (myosin 1)
- NET1 (Net1p)
- NOP1 (rRNA methyltransferase NOP1)
- NUP157 (Nup157p)
- NUP159 (FG-nucleoporin NUP159)
- NUP2 (nucleoporin NUP2)
- NUR1 (Nur1p)
- PBP1 (Pbp1p)
- PEX25 (Pex25p)
- PFK26 (6-phosphofructo-2-kinase)
- PRR2 (serine/threonine protein kinase PRR2)
- RAP1 (DNA-binding transcription factor RAP1)
- RAT1 (ssRNA exonuclease RAT1)
- RIF1 (DNA-binding protein RIF1)
- RPC40 (DNA-directed RNA polymerase core subunit RPC40)
- SET3 (histone-binding protein SET3)
- SIR2 (NAD-dependent histone deacetylase SIR2)
- SIR4 (chromatin-silencing protein SIR4)
- SMT3 (SUMO family protein SMT3)
- SPC72 (gamma-tubulin complex subunit SPC72)
- SPT16 (chromatin-remodeling protein SPT16)
- SRC1 (Src1p)
- STE50 (Ste50p)
- STM1 (Stm1p)
- TOF2 (Tof2p)
- TOP1 (DNA topoisomerase 1)
- TPK1 (cAMP-dependent protein kinase catalytic subunit TPK1)
- TUB2 (beta-tubulin)
- TYE7 (Tye7p)
- ULP2 (SUMO protease ULP2)
- VHS1 (putative serine/threonine protein kinase VHS1)
- YCK1 (serine/threonine protein kinase YCK1)
- YET3 (Yet3p)
- YKU80 (ATP-dependent DNA helicase YKU80)
